Organism: Rattus norvegicus
Source: Alliance of Genome Resources disease annotations
Further genes annotated only to more specific terms: 679
Evidence codes: IEP expression pattern

Associated genes (18):
- Acsl1 (acyl-CoA synthetase long-chain family member 1): marker, IEP PMID:15811777
- Adm (adrenomedullin): marker, IEP PMID:17335899
- Bdnf (brain-derived neurotrophic factor): marker, IEP PMID:31609135
- Col1a1 (collagen type I alpha 1 chain): marker, IEP PMID:23977013
- Col1a2 (collagen type I alpha 2 chain): marker, IEP PMID:23977013
- Gip (gastric inhibitory polypeptide): marker, IEP PMID:6140913
- Hp (haptoglobin): marker, IEP PMID:19053136
- Nefl (neurofilament light chain): marker, IEP PMID:1908892
- Nefm (neurofilament medium chain): marker, IEP PMID:1908892
- Nphs1 (NPHS1 adhesion molecule, nephrin): marker, IEP PMID:23977013
- Nphs2 (NPHS2 stomatin family member, podocin): marker, IEP PMID:23977013
- Oxt (oxytocin/neurophysin I prepropeptide): marker, IEP PMID:31609135
- Oxtr (oxytocin receptor): marker, IEP PMID:31609135
- Ramp2 (receptor activity modifying protein 2): marker, IEP PMID:17335899
- Si (sucrase-isomaltase): marker, IEP PMID:10864000
- Tfrc (transferrin receptor): marker, IEP PMID:18373698
- Ugt1a1 (UDP glucuronosyltransferase family 1 member A1): marker, IEP PMID:9841869
- Zeb2 (zinc finger E-box binding homeobox 2): marker, IEP PMID:23977013

Disease: nutrition disease
An acquired metabolic disease that is characterized by an insufficient intake of food or of certain nutrients, by an inability of the body to absorb and use nutrients, or by overconsumption of certain foods.
Identifier: DOID:374
Synonyms: Nutritional Disorder; nutritional disorders; Nutrition Disorder; nutrition disorders
Parent terms: is a acquired metabolic disease; is a Nutritional and Metabolic Diseases
Child terms with annotated genes: overnutrition (563); Infant Nutrition Disorders (2); Malnutrition (150)
